Organism: Homo sapiens
Source: ChEA3 tissue library, prostate
Content: genes co-expressed with the factor in samples of this tissue

Co-expressed genes (300):
LENG8, TUBGCP6, MAU2, SNRNP70, MLLT6, PNPLA7, SUGP2, CICP14, KDM4B, HSF4, KMT2B, ZNF444, SLC27A1, MAPK8IP3, CYTH2, TSPOAP1, KMT2D, FBXL8, SGSH, NISCH, MAN2C1, SRRM2, TNRC18, RREB1, SIPA1L3,
CSAD, CABIN1, MYO15B, NEIL1, VMAC, RP11-5A19.5, DOCK6, DNAH1, PKD1P6, NSUN5P1, SHANK2, EHMT1, DIP2A, GGA1, ZC3H7B, PLEKHM1P1, SGSM2, MCF2L, EXD3, CYP2D6, STAG3L5P, WNK2, BICRA, PICK1, SNED1,
MECP2, NPIPA1, CYBC1, GIGYF1, PKD1, PROB1, SLC25A42, ZZEF1, HECTD4, ZACN, L3MBTL1, SIN3B, ENOSF1, RTEL1-TNFRSF6B, TTLL3, CCDC57, BBS5, PKD1P1, SLC22A23, LRP1, SEC16A, SLC16A8, SYMPK, GAK, NCOR2,
PILRB, RABEP2, CUX2, MTMR3, TRPM4, TNS1, TRAPPC12, PHF21B, DMWD, CLK3, PPP6R2, CBFA2T2, RGL4, GTPBP1, PLXNB1, TMEM63A, PHYKPL, WDR27, RP11-188C12.2, KATNIP, NUMA1, ADCY6, ANO7, NR4A1, PLA2G6,
AKT2, UBAP1L, AP1G2, ARID1B, EVC, FLCN, UVSSA, PRR12, PIGL, RP11-192H23.4, MGRN1, INO80E, DTX2P1, MBD6, PSD4, WHRN, SH2B1, HPS4, ZNF875, SETD1B, RP11-958N24.1, GABBR1, SAMD4B, C15orf40, BCAM,
FOXP4, HDAC4, SHC2, LTBP3, HEMK1, CYTH1, PTPRS, ZNF862, DDX17, PNKP, TNRC6B, ARHGAP8, TNK2, HIC1, POLR2J3, AP5Z1, ACSS1, PIP5K1C, D2HGDH, ZNF580, LMF1, STAG3L3, FAM193B, AKNA, ASPG,
KLHL29, PHLDB3, PHF12, RP11-274B21.4, METTL21A, ZNF814, OGG1, TSC2, DNHD1, LRCH4, TNS2, CCDC40, EP400, TRIM56, PRR34, ENGASE, CUL9, AP000347.2, OGT, PLXNA3, ULK1, TSNARE1, RP11-848G14.5, FARP1, TOM1L2,
SPDYE16, MTCL2, POLR3E, SLC23A2, TEP1, ATXN1, DNMT3A, SRCAP, ASPSCR1, ZNF587, PLXNB2, EVL, MYO9B, PTOV1, TMEM198B, SYT7, SLC12A9, NPDC1, FAM156A, CHD3, MNT, ANKMY1, KANSL3, RP11-216M21.1, CDK10,
EP400P1, DMPK, MAP3K12, C2CD3, EXOC7, HDAC7, LA16C-431H6.6, SLC25A29, AC004980.7, PHKA2, PTPN18, EP300, ZFP36, ACSF3, PTPRN2, PDZRN3, GARRE1, SMG6, MYO1F, JUND, CCDC88C, DLGAP4, NPIPB5, NFIC, CACNA1C,
MAML3, MLPH, KIF13B, RP11-274B21.3, RAPGEF3, DOP1B, KLK2, PLEKHH1, MAVS, IGFBP5, CCDC159, SDK2, SLC22A20P, KLK4, NUTM2G, GTF2IRD2, TCF25, RP4-800G7.2, HEXD, TRPV1, LTBP4, KDM5D, NWD1, SPDYE2, ZBTB16,
CIITA, BICDL2, BOC, TNRC6C, VPS53, ZXDC, PPP1R13B, CGNL1, CHD6, KANSL1, NPIPB3, CLEC16A, CREBBP, RAI1, IQCN, ANKS3, CDRT4, PSMG4, RNF213, SETBP1, IKBKB, SEC31B, MRNIP, PMEPA1, ZNF783,
RP11-1212A22.1, CFLAR, FHIP2B, SLC38A9, TRANK1, MLXIP, HERC2P9, RABL2B, CSNK1D, ADD1, CRAMP1, WNK4, LRIG1, FOXK1, NPIPB4, DGKD, DDX39B, IQSEC1, UTRN, TCF7, HOOK2, PHLDB1, RP11-974F13.5, ECHDC2, GOLGA8A

Transcription factor: MZF1 (myeloid zinc finger 1)
